# FEZF1 (FEZ family zinc finger 1)

Organism: Homo sapiens
Source: ChEA3 tissue library, prostate
Content: genes co-expressed with the factor in samples of this tissue

Co-expressed genes (300):
PCDHB17P, PGM5P4, RP11-154P18.2, TMEM270, RP11-577H5.1, NEUROG2, NKX6-1, NEK2, IARS2, SLC4A2, RPL12P25, SPMIP4, RP11-53M11.5, POU3F2, RP11-367G18.2, FAM50B, RP11-15K19.2, TMUB1, LYPD2, OR13J1, C1QL4, RP11-674E16.1, PURG, RPSAP43, RCC1L,
CH507-216K13.1, KRT8P30, IQGAP3, RP1-97D16.1, NECAB2, H2AZ2, CTC-232H10.1, AC004840.8, NUP210, RPS23P9, UBQLN4, NDUFS2, CPSF4, ASIC1, LBR, SPCS2P3, ANP32E, AC104057.1, ILF2, GBA1, DPY19L2P3, GPR37, C2orf78, FDPS, HMGN2P24,
PIGS, RFX5, DARS2, NUP133, HPS3, PRDX1P1, LTAP1, TMEM106C, LGI3, SLC39A1, HDGF, LAGE3P1, RPSAP9, PXMP2, TAF6, SPACDR, CTD-2290C23.1, HNRNPA1P22, CTC-451A6.5, DNAAF5, FBLL1, KRAS, TUBB3P1, AC013429.4, DCAF12,
RPS3AP14, CLPSL1, EPO, DHCR7, CTC-756D1.1, IL12A, GGH, MTCO1P5, CBX3, RP3-382I10.3, ADAM11, YR211F11.2, RP11-578O24.2, RACGAP1, CFAP144P2, GTF2H4, RP11-12N13.1, RHOQP1, DEFT1P, RP11-148O7.2, TRBJ2-3, C9orf40, SLC39A14, RPL7L1P8, AC100821.1,
EIF4BP4, AC093166.1, RP11-415I12.2, TRBV7-7, TERF1P5, RP11-790J24.2, TOMM40L, CCT3, IGKV2D-30, RP11-492M19.3, ATP5MF-PTCD1, PIP5K1A, RAD21, OR6K5P, MRPL9P1, RP11-552E4.3, RP11-357G3.2, AC255093.1, MAPRE1P3, KHSRP, GYPB, GPR20, RP5-1003J2.4, PRL, SLBP,
RP11-274B21.5, CTD-2182N23.1, RP11-485M7.1, RP11-359H3.1, BOLA3P4, BOLA2P3, FANCG, FAM86JP, KB-1073A2.1, RP11-87N24.1, MTCO1P29, AC005237.2, PHKG1P2, ZNF212, MOSPD3, OR7E100P, CERS2, TRGJP1, AC072052.7, RP11-541E12.1, ZC3HC1, GTF2IP23, RP11-132M7.2, RP3-329A5.1, AC024162.2,
PNMA2, RP11-12D24.6, RP1-153P14.3, HTR3C, ESPL1, TIMELESS, POM121L4P, SH2B2, CDK2, ARPC1A, RP5-933K21.2, PRCC, SF3B4, XPO7, OR2A5, LMNB2, RP11-350G8.4, RP11-678D18.1, SLC6A18, CDKN1B, CTD-2278B20.1, AC010731.6, TYMS, HTR1E, SRRM3,
SNAP47, TAL2, RP1-66H9.1, RP11-458I4.2, DNAAF2, SCAMP3, LIN9, RPL8, TSSK5P, PARP1, ECEL1P3, AC093084.1, TRGVA, RP4-778K6.1, DEFA1, MGAT2, TRH, CDK5R2, AL772307.1, PACSIN1, LRR1, NUF2, NKX2-1, PON2, FKBPL,
CLRN3, UBE2Q1, RP13-347D8.7, RP11-43P8.2, LVRN, HCRTR2, CICP10, NKX6-3, PPP1R35, MTCO1P8, LRRC61, RP11-187C18.3, LDHB, ERAL1, CKS1B, TRPC7, RPA1, RP11-405L18.4, AC083822.2, LRRC73, RP11-311H10.7, SLAIN1, ACTL6A, TIGD3, OR7E154P,
TRBV7-8, TACC3, HIBADH, RP5-1047A19.6, MTX1, DNAJC19P8, RPS24P6, FAUP2, PPIA, PSMB4, PCDHB6, B4GALT3, RP3-340B19.2, GFY, LRRC20, TUBB8B, MRPL42P2, CDRT15P14, RPSAP29, MTND4P8, FBXO41, AC125634.1, FBXO45, ARF5, IGKV5-2,
RP11-62G11.1, EIF4H, ENPP7P11, ARL4AP2, SPATC1, CENPA, ESYT1, DUX4L34, TSFM, PMS2P1, CTA-313A17.5, PRRT4, PFDN2, RNF26, SPAG5, MDH2, RP11-1396O13.1, RP11-208G20.3, SUMF2, MELTF, SLC25A1, FGF17, COPA, PYGO2, FH,
ECT2, CH507-236L23.2, CH507-338C24.2, SDHC, BRAFP1, PHTF2, FTH1P23, HOXA10-HOXA9, SRSF9, NUP205, RARRES2P11, TLX2, TROAP, TMT1B, GPRIN1, HRCT1, FOXO1B, RPS18P12, BZW2, RPL23AP84, WDR53, RAB6B, PCDHA2, HMGB1P17, RPL23AP25
